Relations of Homo sapiens ERBIN in MSigDB transcription factor motif sets, through Pathway Commons

ERBIN has its expression controlled by E2F1; ETS2; FOXO4; KAT2B; LEF1; NR6A1; SRF; TFDP1; TP53; VDR; ZEB1.